Organism: Pseudomonas aeruginosa PAO1
Source: Gene Ontology annotations
Aspect: molecular function
Evidence codes: IBA biological aspect of ancestor; IEA electronic annotation

Genes annotated directly (2):
- PA1061 (hypothetical protein): enables, IEA
- metY (O-acetylhomoserine aminocarboxypropyltransferase): enables, IBA

Genes annotated directly: enables, IEA; IBA (4):
cysK, cysM, PA0399, PA2104

GO term: cysteine synthase activity
Catalysis of the reaction: O3-acetyl-L-serine + hydrogen sulfide = L-cysteine + acetate.
Identifier: GO:0004124
Synonyms: cysteine synthase activity, acting on O-acetyl-L-serine
Parent terms: is a transferase activity, transferring alkyl or aryl (other than methyl) groups
